Relations of Homo sapiens TSTD2 in curated interaction databases, through Pathway Commons

TSTD2 interacts with AGR2 (IntAct/BioGRID) [PMID 32296183]; APC (IntAct/BioGRID) [PMID 24412244]; AURKA (IntAct/BioGRID) [PMID 24412244]; BLZF1 (IntAct/BioGRID) [PMID 32296183]; BUB1 (IntAct/BioGRID) [PMID 24412244]; CCND1 (IntAct/BioGRID) [PMID 24412244]; CFTR (IntAct) [PMID 36012204]; CUL3 (BioGRID) [PMID 35563538]; DCC (IntAct/BioGRID) [PMID 24412244]; EGFR (IntAct/BioGRID) [PMID 24412244]; FLCN (IntAct/BioGRID) [PMID 24412244]; IKZF1 (IntAct/BioGRID) [PMID 32296183]; IKZF3 (IntAct/BioGRID) [PMID 25416956, 26871637, 31515488, 32296183]; INCA1 (IntAct/BioGRID) [PMID 32296183]; INF2 (BioGRID) [PMID 33961781]; ISY1 (IntAct/BioGRID) [PMID 32296183]; KIAA1328 (IntAct) [PMID 32296183]; L3MBTL3 (IntAct/BioGRID) [PMID 26871637]; LHX4 (IntAct/BioGRID) [PMID 32296183]; MCC (IntAct/BioGRID) [PMID 24412244]; MEOX2 (BioGRID) [PMID 32296183]; MLH3 (IntAct/BioGRID) [PMID 24412244]; MUTYH (IntAct/BioGRID) [PMID 24412244]; NPAS1 (BioGRID) [PMID 33961781]; ODC1 (IntAct/BioGRID) [PMID 24412244].
TSTD2 interacts with PICK1 (IntAct/BioGRID) [PMID 32296183]; PRKN (BioGRID) [PMID 35256949]; PTPRJ (IntAct/BioGRID) [PMID 24412244]; REL (IntAct/BioGRID) [PMID 25416956, 32296183]; RNF138 (IntAct) [PMID 32296183]; SMAD4 (IntAct/BioGRID) [PMID 24412244]; SSX2IP (IntAct/BioGRID) [PMID 26871637]; TCF4 (IntAct/BioGRID) [PMID 32296183]; TOX3 (BioGRID) [PMID 32296183]; UBXN6 (BioGRID) [PMID 33961781]; VPS52 (IntAct/BioGRID) [PMID 25416956, 32296183]; XPO1 (BioGRID) [PMID 26673895]; ZBTB14 (IntAct/BioGRID) [PMID 32296183]; ZFPL1 (IntAct/BioGRID) [PMID 32296183]; ZNF438 (IntAct/BioGRID) [PMID 32296183]; ZNF774 (IntAct/BioGRID) [PMID 32296183]; ZRANB1 (IntAct/BioGRID) [PMID 32296183].